# vitamin B12 deficiency

Organism: Rattus norvegicus
Source: Rat Genome Database disease ontology annotations
Evidence codes: IDA direct assay; IEP expression pattern; ISO sequence orthology

A vitamin metabolic disorder that results from low blood levels of vitamin B12.

Genes annotated directly (14):
- Abcd4 (ATP binding cassette subfamily D member 4): ISO from CTD PMID:22922874
- Aire (autoimmune regulator): ISO from ClinVar PMID:25741868
- Amn (amnion associated transmembrane protein): ISO from ClinVar PMID:25741868
- Calr (calreticulin): IEP PMID:25982389
- Cbs (cystathionine beta synthase): IEP PMID:2732804
- Cd40lg (CD40 ligand): treatment, IDA PMID:16716410
- Cfl1 (cofilin 1): IEP PMID:25982389
- Fut2 (fucosyltransferase 2): ISO from OMIM
- Gpx3 (glutathione peroxidase 3): treatment, ISO PMID:11115425
- Mtr (5-methyltetrahydrofolate-homocysteine methyltransferase): IEP PMID:14646334
- Mybpc3 (myosin binding protein C3): ISO from ClinVar PMID:15519027
- Pon1 (paraoxonase 1): ISO PMID:22568797
- Tenm4 (teneurin transmembrane protein 4): ISO from ClinVar PMID:25741868
- Tln1 (talin 1): ISO from ClinVar PMID:25741868

Further genes annotated to more specific terms (7):
Mmachc, Cubn, Cblif, Prdx1, Thap11, Cd40, Tcn2

Identifier: DOID:0050731
Synonyms: cobalamin deficiency; hypocobalaminemia; vitamin B12 deficiencies
Parent terms: is a vitamin metabolic disorder; is a Vitamin B Deficiency
Child terms with annotated genes: methylmalonic aciduria and homocystinuria type cblC (4); congenital intrinsic factor deficiency (1); transcobalamin II deficiency (1); pernicious anemia (1); Imerslund-Grasbeck Syndrome (3); Subacute Combined Degeneration (2)
